Organism: Danio rerio
Source: Alliance of Genome Resources curated wild-type expression
Aspect: zebrafish anatomy

Genes expressed here (4):
- adgrv1 (adhesion G protein-coupled receptor V1): (Larval:Protruding-mouth, RNA in situ) PMID:15979825
- dmbx1a (diencephalon/mesencephalon homeobox 1a): (Larval:Protruding-mouth, RNA in situ) PMID:21688347
- septin10 (septin 10): (Larval:Day 4, RNA in situ) PMID:39672481
- septin12 (septin 12): (Larval:Day 4, RNA in situ) PMID:39672481; (Hatching:Long-pec, RNA in situ) PMID:39672481

Structure: commissura cerebelli
Cerebellar commissure which is located within the ventral boundary zone between valvula and corpus cerebelli. From Neuroanatomy of the Zebrafish Brain.
Identifier: ZFA:0000490
Synonyms: cerebellar commissure
Parent terms: is a cerebellar white matter
